cellular response to anisomycin
Homo sapiens, Gene Ontology annotations

Any process that results in a change in state or activity of a cell (in terms of movement, secretion, enzyme production, gene expression, etc.) as a result of an anisomycin stimulus.

Identifier: GO:0072740
Parent terms: is a response to anisomycin
Aspect: biological process
Evidence codes: IDA direct assay; IEA electronic annotation

Genes annotated directly (3):
- ATF2 (activating transcription factor 2): involved in, IEA
- JUN (Jun proto-oncogene, AP-1 transcription factor subunit): involved in, IEA
- MAPK13 (mitogen-activated protein kinase 13): involved in, IDA PMID:9218798
